Organism: Homo sapiens
Source: miEAA, miRTarBase mature

microRNAs (1):
hsa-miR-130a-3p

microRNA set: Acvr1
